Organism: Homo sapiens
Source: HGNC gene groups

Members (2):
- TNP1
- TNP2

Gene group: Transition proteins (TNP)
The transition proteins (TNPs) constitute 90% of the chromatin basic proteins during the steps of spermiogenesis between histone removal and the deposition of the protamines. TNP2 is closely linked to the protamine (PRM) genes suggesting that they arose by gene duplication and might have retained common functions. In contrast, TNP1 is on a separate chromosome. References: PMID:12743712.
Identifier: HGNC group 3750
